Human alphaherpesvirus 1 strain Angelotti: curated Gene Ontology annotations
Source: UniProt-GOA
Evidence codes: ISS sequence or structural similarity

host cell Golgi apparatus (cellular component, GO:0044177)
- gD (Envelope glycoprotein D): located in, ISS

virion membrane (cellular component, GO:0055036)
- gD: located in, ISS
